Organism: Homo sapiens
Source: ChEA3 tissue library, hematopoietic
Content: genes co-expressed with the factor in samples of this tissue

Co-expressed genes (300):
RP5-935K16.2 SUSD1 KRABD2 CTC-471F3.5 RP11-1O2.2 RP11-565P22.6 EVI2A DCP2 DDX1 RP11-849F2.7 AK4P4 RP11-250H24.7 RP11-341A11.3 SALL4P6 DLK1 CTD-2299I21.1 IFNW1 GNAT1 PTPN5 RPL12P21 TRBV23-1 OFD1P12Y KEAP1 KCNK12 CALHM4
RPL19P1 TAS2R42 TECTA CFAP276 MAP7D2 MRPS31P4 GARIN5A C12orf43 RP11-560B16.5 OR2D2 MPRIPP1 PIGL AF131216.1 ZNF592 BAG4 RP11-248C1.3 PYGO2 GOLGA1 SIK1 RGS1 ZNF266 WDR7 KDM2A RXFP3 RP11-223J15.2
OR5AL1 RP11-79M21.3 RP4-724P12.2 PTGES3P5 CLDN25 RP11-118H4.3 RP11-456A14.1 EIF5P2 UBTFL3 CXCL1P1 SPEM2 RP11-44N17.2 MTCO2P5 GH1 OR4A18P WNT8A RP11-667M19.5 AF238378.7 PACS1 RPS2P1 ST6GALNAC2P1 ELL2P3 OR2AL1P OR5AC2 RP11-25D10.2
RP11-561N12.8 MARK2P4 MIB1 RP11-397K18.1 TPT1 RP11-810H18.1 SAGE4P ZFP92 MIDN RP11-428I12.1 PCED1A MYADM RPL23AP51 RP4-666O22.3 USP6NL RP1-217P22.2 LIPF RP11-616K6.1 PIGPP4 AC009274.6 PPIHP1 ACOT12 ESYT2 VN1R4 HNRNPUL1
PGAM1P13 RP11-57B24.1 WIZP1 ARHGEF40 OBSCN-AS1 RPS10P21 LYZL4 PATJ OR51A4 PURB RP11-787P24.4 PRAMEF30P OR4K6P RP11-1037D22.1 TRAJ35 RP11-1348G14.6 RP11-54D18.2 NOP56P2 LRRC3 ADAM7 PHACTR3 KRTAP2-2 RP11-104H15.12 DDX17 BIRC8
TRIM63 RP11-68D16.2 RP11-101E19.7 LCE2B RP11-96F8.1 RP11-1217F2.19 MBNL1 RUNX1 SERTAD2 FAM90A27P MAP2K5 RPS6KA4 PTGER4 AC009237.11 THAP12P4 UBN2 OLA1P1 MLLT6 ASIC5 FAM168A PARVG PPEF1 HNRNPDL TBC1D3P5 RP11-174C7.1
RP11-429A20.2 H3-3A CFL1P8 AC060834.2 TBX21 RP11-345J4.3 SRSF5 RP11-548K12.3 VAMP2 RASA4B CHD3 ZBTB40 SRRM2 EFCAB10 LLNLF-18A12.1 RSPH1 RP11-28B23.1 CROCCP3 SYNGAP1 MEF2D YAP1P1 PIK3R1 RPL23AP43 MDGA2 RP11-440D17.2
RNASE13 PRMT2IP HNRNPA1P23 PGAP3 TMED8 NCKAP1L MTND1P27 TAF15 ZNF609 TAS2R63P SCO1 FSCN3 ANP32A RP11-195C7.2 RNF220 TCEA1P4 DBX1 RP4-603I14.3 GAS7 GAPDHP15 HSD3BP1 ARTN LKAAEAR1 YTHDF1 KRTAP7-1
AC004893.10 ARMH1 TEX38 MGRN1 BSNDP4 KRTAP13-4 CA10 MAPK8IP3 CTD-2370N5.3 RP11-488L18.4 RNF125 CHST11 ANKRD12 ZMIZ1 P2RY4 RP11-139G7.1 LY75 RP4-800G7.3 ICE2P2 NPM2 HNRNPUL2 FTLP3 SF1 HGSNAT SMG1
RP11-697E2.6 MIMS2 AHNAK PNN NCOR2 MCL1 INPP5D THAP12 HEXD RP11-366I13.3 AGTR2 RP11-339F13.2 STK26 RPL22 PDE7A DMRT2 RAB7A JUND ELF4 RBM41 CLN6 CCDC88C FLT3 TRIM49B IDS
SMCO3 DLST HMGCLL1 RALGDS YBX1P1 MSI2 NPRL2 EMP1 HMGB3P27 TXNDC12 ARF3 SUGP2 GTF2I RP11-676F20.2 CBFA2T3 HPRT1P3 MT-ND4L SMAD3 LENG8 HNRNPA3 IRAK3 RP11-667M19.1 MT-ND4 IFFO2 RP1-188K17.2
ZNF414 SCMH1 CCNI PRELID2 PPP3R1 OR10AG1 AFF1 ANKRD26 OTUD1 BBS9 MTRNR2L8 ZZEF1 ZSWIM6 MYO15B CSTL1 MN1 RP11-378J18.6 PPTC7 TGOLN2 TTYH3 SPIN1 SMARCA2 SCAF4 PBX2 PDE1B

Transcription factor: FOXN3 (forkhead box N3)
